# saccule

Organism: Homo sapiens
Source: Harmonizome dataset TISSUES Text-mining Tissue Protein Expression Evidence Scores
Set type: tissue
Association: protein-tissue associations from automated text-mining of biomedical literature
Measurement: association by text-mining

The smaller of two membranous sacs in the vestibule of the inner ear. (BRENDA Tissue and Enzyme Source Ontology, BTO_0001805)

Genes (192):
OSCAR, SLC25A16, SFTPC, HHLA1, OTOL1, ACP3, OTOP1, PHTF1, ENTPD5, AAAS, PTPRQ, OTOG, OTOP3, OTOP2, IGLL5, OTX1, HMX3, SLC26A4, NOX3, PCDH15, PTPRR, FTL, BLOC1S6, CDH23, FTH1,
ATOH1, SFTPB, MRS2, FGF10, TGOLN2, NARS1, PAX2, GBX2, MYO1C, NKX2-1, FRY, EMILIN1, RIPOR2, BCLAF1, CNGA3, DLX5, CALB1, HOXB5, MYO7A, LFNG, HSPA4L, CYTH1, COCH, AQP5, OTX2,
NCOA1, PROS2P, CHST15, HCN1, PDGFB, TMPRSS3, PDE6C, PRICKLE2, G6PC1, TECTB, RBBP8, BMP4, CLGN, BARHL1, FGF18, PLS1, ABR, ACHE, OR4F29, PDE8A, NOS3, SLC12A3, WDR1, FGD1, CYBA,
CRP, GJB2, FN1, MMRN1, ITGA8, PGRMC1, NPTXR, MGAM, TMPRSS4, ALDH18A1, NT5E, ZNF222, SPRY4, MYO1E, PDE1C, SCGB1A1, PDGFA, ALPP, HES5, PRL, EFS, FSTL1, TSPAN16, TH, TGFBR3,
EFNA3, ALDH1A3, PDE9A, CLMP, SLC9A9, NOXO1, SDF4, HMX1, ALPG, OR10R2, ALPL, C1QB, FLT1, RHO, LRSAM1, PLCD1, EPHA4, CHAT, GLB1, CHRNA4, SMAD9, CBLN1, BDNF, DLX6, LAX1,
TGFBR2, AQP2, HMX2, MGAT4C, SLC9A6, RBP1, GATA3, TSHB, TWIST2, SFTPD, PLAT, NDUFB11, LYZ, SMAD4, HINT1, ANGPT1, REN, FZD6, EFNB3, DDO, BMPR1B, AQP3, VANGL2, MMP16, POU4F3,
CALCA, LAMC2, MMP9, REG1A, DNAH8, ESCO2, POU3F4, ELN, STARD13, PKHD1, NTF3, PDE10A, LMX1A, KCNQ4, SHH, OR10T2, POSTN, TGFBR1, CRABP1, HAT1, MMP2, LAMB2, HSD17B2, USP9X, DECR1,
EYA1, KRT86, S100A4, SOX5, WNT2B, PCDH8, FGF8, PAX5, ALDH1A2, PPP1R12A, DHCR7, KCNMA1, UGDH, FGFR3, ATP2B2, MYCL, SAA1
